titin binding
Bos taurus, Gene Ontology annotations

Binding to titin, any of a family of giant proteins found in striated and smooth muscle. In striated muscle, single titin molecules span half the sarcomere, with their N- and C-termini in the Z-disc and M-line, respectively.

Identifier: GO:0031432
Parent terms: is a cytoskeletal protein binding
Aspect: molecular function
Evidence codes: IBA biological aspect of ancestor; IEA electronic annotation; ISS sequence or structural similarity

Genes annotated directly (2):
- CAPN3 (calpain 3): enables, ISS
- TCAP (titin-cap): enables, IBA

Genes annotated directly: enables, IEA (5):
CALM2, ANKRD23, ANKRD1, ACTN2, TRIM63
